GO0006694 steroid biosynthetic process
Homo sapiens, miEAA, miRWalk GO mature

microRNAs (26):
- hsa-let-7f-5p
- hsa-miR-1-3p
- hsa-miR-101-3p
- hsa-miR-106a-5p
- hsa-miR-124-3p
- hsa-miR-1260b
- hsa-miR-145-5p
- hsa-miR-149-5p
- hsa-miR-155-5p
- hsa-miR-16-5p
- hsa-miR-181a-5p
- hsa-miR-192-5p
- hsa-miR-19b-3p
- hsa-miR-21-5p
- hsa-miR-215-5p
- hsa-miR-26b-5p
- hsa-miR-30b-5p
- hsa-miR-324-5p
- hsa-miR-335-5p
- hsa-miR-342-3p
- hsa-miR-500a-3p
- hsa-miR-501-3p
- hsa-miR-760
- hsa-miR-769-5p
- hsa-miR-877-3p
- hsa-miR-877-5p
